# Tyrosine metabolism

Organism: Drosophila melanogaster
Source: FlyEnrichr library KEGG 2019
Set type: genes taking part in a curated pathway

Genes (21):
- Adh (Alcohol dehydrogenase)
- Aldh-III (Aldehyde dehydrogenase type III)
- amd (alpha methyl dopa-resistant)
- CG5793 (uncharacterized protein)
- Ddc (Dopa decarboxylase)
- Faa (Fumarylacetoacetase)
- Fdh (Formaldehyde dehydrogenase)
- Got1 (Glutamate oxaloacetate transaminase 1)
- Got2 (Glutamate oxaloacetate transaminase 2)
- GstZ1 (Glutathione S transferase Z1)
- GstZ2 (Glutathione S transferase Z2)
- hgo (homogentisate 1,2-dioxygenase)
- Hpd (4-hydroxyphenylpyruvate dioxygenase)
- ple (pale)
- PPO1 (Prophenoloxidase 1)
- PPO3 (Prophenoloxidase 3)
- shps (sheepish)
- Tat (Tyrosine aminotransferase)
- Tbh (Tyramine beta hydroxylase)
- Tdc2 (Tyrosine decarboxylase 2)
- yellow-f (yellow-f)
